SD-208
Homo sapiens, Probes & Drugs

Targets (4):
- PRKD1 (protein kinase D1): biochemical pActivity 6.97; cellular pActivity 4.77
- PRKD2 (protein kinase D2): biochemical pActivity 7.03
- PRKD3 (protein kinase D3): biochemical pActivity 6.98
- TGFBR1 (transforming growth factor beta receptor 1): inhibitor; biochemical pActivity 7.28
